# Telmisartan

Organism: Homo sapiens
Source: DSigDB
Evidence: ChEMBL activity

Targets (3):
- EHMT2 (euchromatic histone lysine methyltransferase 2): Potency 4466.8 nM
- HSD17B10 (hydroxysteroid 17-beta dehydrogenase 10): Potency 31622.8 nM
- NPSR1 (neuropeptide S receptor 1): Potency 1258.9 nM
